Organism: Homo sapiens
Source: Harmonizome dataset GO Cellular Component Annotations 2023
Set type: cellular component
Association: gene-cellular component associations from curated gene annotations
Measurement: association by literature curation

Genes (62):
APEX1, BTF3, DHX9, DNAJC21, EIF2AK2, EIF3H, GCN1, HSPA14, LARP1, LARP4B, MRPL13, MRPS12, MRPS7, NCK1, NR0B1, NR5A1, NUFIP2, RPL10A, RPL10L, RPL11, RPL13A, RPL15, RPL17, RPL18, RPL18A,
RPL19, RPL24, RPL27, RPL30, RPL31, RPL32, RPL36, RPL36AL, RPL38, RPL39, RPL3L, RPL41, RPL6, RPL7A, RPL8, RPL9, RPS10, RPS11, RPS13, RPS17, RPS18, RPS19, RPS21, RPS23, RPS25,
RPS26, RPS27, RPS28, RPS29, RPS3, RPS4X, RPS5, RPS7, RPS9, RRBP1, SERP1, SRP68

Set: ribosome
An intracellular organelle, about 200 A in diameter, consisting of RNA and protein. It is the site of protein biosynthesis resulting from translation of messenger RNA (mRNA). It consists of two subunits, one large and one small, each containing only protein and RNA. Both the ribosome and its subunits are characterized by their sedimentation coefficients, expressed in Svedberg units (symbol: S). Hence, the prokaryotic ribosome (70S) comprises a large (50S) subunit and a small (30S) subunit, while the eukaryotic ribosome (80S) comprises a large (60S) subunit and a small (40S) subunit. Two sites on the ribosomal large subunit are involved in translation, namely the aminoacyl site (A site) and peptidyl site (P site). Ribosomes from prokaryotes, eukaryotes, mitochondria, and chloroplasts have characteristically distinct ribosomal proteins. (Gene Ontology, GO_0005840)
Link: http://amigo.geneontology.org/amigo/term/GO:0005840
